# regulation of cholesterol biosynthetic process

Organism: Homo sapiens
Source: Harmonizome dataset GO Biological Process Annotations 2025
Set type: biological process
Association: gene-biological process associations from curated gene annotations
Measurement: association by literature curation

Any process that modulates the frequency, rate or extent of the chemical reactions and pathways resulting in the formation of cholesterol. (Gene Ontology, GO_0045540)

Genes (24):
- ABCA2 (ATP binding cassette subfamily A member 2)
- ABCG1 (ATP binding cassette subfamily G member 1)
- APOE (apolipoprotein E)
- AQP8 (aquaporin 8)
- CHLSN (cholesin)
- ERLIN1 (ER lipid raft associated 1)
- ERLIN2 (ER lipid raft associated 2)
- FGF1 (fibroblast growth factor 1)
- GNAI1 (G protein subunit alpha i1)
- GPR146 (G protein-coupled receptor 146)
- INSIG1 (insulin induced gene 1)
- KPNB1 (karyopherin subunit beta 1)
- LPCAT3 (lysophosphatidylcholine acyltransferase 3)
- MAPK1 (mitogen-activated protein kinase 1)
- MBTPS1 (membrane bound transcription factor peptidase, site 1)
- MBTPS2 (membrane bound transcription factor peptidase, site 2)
- PAQR3 (progestin and adipoQ receptor family member 3)
- PRKAA1 (protein kinase AMP-activated catalytic subunit alpha 1)
- PRKCA (protein kinase C alpha)
- QKI (QKI, KH domain containing RNA binding)
- SCAP (SREBF chaperone)
- SEC14L2 (SEC14 like lipid binding 2)
- SREBF1 (sterol regulatory element binding transcription factor 1)
- SREBF2 (sterol regulatory element binding transcription factor 2)

Link: http://amigo.geneontology.org/amigo/term/GO:0045540
